FCGR3B (Homo sapiens): relations recorded in curated interaction databases

FCGR3B interacts with APCS (BioGRID/HPRD) [PMID 11359830]; ART5 (BioGRID) [PMID 33961781]; ATP12A (IntAct/BioGRID) [PMID 26186194, 28514442, 33961781]; CD109 (IntAct/BioGRID) [PMID 26186194, 28514442]; CILK1 (IntAct/BioGRID) [PMID 28514442, 33961781]; CLGN (BioGRID) [PMID 33961781]; CNOT8 (BioGRID) [PMID 26186194]; COX16 (IntAct/BioGRID) [PMID 26186194, 28514442]; CSPG4 (BioGRID) [PMID 33961781]; DYNC2I2 (BioGRID) [PMID 26186194]; FCGR3A (BioGRID) [PMID 26186194]; FGFR3 (BioGRID) [PMID 33961781]; FGFR4 (BioGRID) [PMID 33961781]; GATB (BioGRID) [PMID 33961781]; GHITM (BioGRID) [PMID 33961781]; GK (BioGRID) [PMID 26186194]; IGHG1 (BIND/HPRD) [PMID 10917521, 11297532]; ITGAV (IntAct/BioGRID) [PMID 28514442]; KLHL20 (IntAct/BioGRID) [PMID 26186194, 28514442, 33961781]; LRRC8C (IntAct/BioGRID) [PMID 26186194, 28514442, 33961781]; LRRC8E (IntAct/BioGRID) [PMID 26186194, 28514442, 33961781]; MAN2B2 (BioGRID) [PMID 33961781]; NPTX1 (IntAct/BioGRID) [PMID 26186194, 28514442]; NR2F2 (IntAct/BioGRID) [PMID 26186194, 28514442, 33961781]; NRP2 (IntAct/BioGRID) [PMID 26186194, 28514442, 33961781].
FCGR3B interacts with OAF (BioGRID) [PMID 26186194, 33961781]; P4HTM (BioGRID) [PMID 33961781]; PCBP3 (BioGRID) [PMID 33961781]; PCSK9 (BioGRID) [PMID 33961781]; PPOX (BioGRID) [PMID 33961781]; PPP2R5A (BioGRID) [PMID 10917521]; PROS1 (BioGRID) [PMID 33961781]; SFXN2 (BioGRID) [PMID 33961781]; SFXN3 (BioGRID) [PMID 33961781]; SIL1 (BioGRID) [PMID 33961781]; SLC25A19 (BioGRID) [PMID 33961781]; SLC25A29 (BioGRID) [PMID 33961781]; SLC25A4 (BioGRID) [PMID 33961781]; TUBA1A (BioGRID) [PMID 26186194, 33961781]; TUBB3 (IntAct/BioGRID) [PMID 26186194, 28514442, 33961781]; TUBB8 (IntAct/BioGRID) [PMID 26186194, 28514442, 33961781]; TXNDC11 (BioGRID) [PMID 33961781]; VMP1 (BioGRID) [PMID 33961781].